PPP2R3B
Homo sapiens, Harmonizome dataset NURSA Protein-Protein Interactions

protein phosphatase 2, regulatory subunit B'', beta. Protein phosphatase 2 (formerly named type 2A) is one of the four major Ser/Thr phosphatases and is implicated in the negative control of cell growth and division. Protein phosphatase 2 holoenzymes are heterotrimeric proteins composed of a structural subunit A, a catalytic subunit C, and a regulatory subunit B. The regulatory subunit is encoded by a diverse set of genes that have been grouped into the B/PR55, B'/PR61, and B''/PR72 families. These different regulatory subunits confer distinct enzymatic specificities and intracellular localizations to the holozenzyme. The product of this gene belongs to the B'' family. The B'' family has been further divided into subfamilies. The product of this gene belongs to the beta subfamily of regulatory subunit B''. [provided by RefSeq, Apr 2010] (NCBI Entrez Gene Database, 28227)

Link: http://www.ncbi.nlm.nih.gov/gene/28227
Set type: interacting protein
Association: protein-protein associations by co-occurrence of proteins in complexes recovered using IP-MS
Measurement: protein complex by immuno-precipitation followed by mass spectrometry

Genes (6):
MAGEH1 PHF3 CDT1 NPAT DDX27 SLX4
